Gene list: Renal Insufficiency
Species: Homo sapiens
Database: Harmonizome dataset DisGeNET Gene-Disease Associations
Link: https://www.disgenet.org/browser/0/1/0/C1565489
Set type: disease
Association: gene-disease associations curated from genetic association studies
Measurement: genetic association by data aggregation from genome-wide association and other genetic association studies

Genes (588):
A4GALT, ABCA12, ABCB1, ABCC10, ABCC4, ABCC6, ABCG2, ACE, ACE2, ACKR3, ACSL4, ADAMTS13, ADD1, ADIPOQ, ADM, ADRA1A, ADRA2B, ADRB2, AGER, AGPAT2, AGRP, AGT, AGTR1, AGXT, AIFM1,
AKR1B1, AKT1, ALB, ALK, ALMS1, ALOX12B, ALOX5, ALOXE3, AMBP, AMMECR1, ANGPT2, ANGPTL8, ANKS6, ANPEP, ANXA1, APEX1, APOA1, APOA4, APOE, APOL1, APRT, AQP2, AQP4, ARSA, ARTN,
ATN1, AVP, AVPR2, B2M, BAZ1B, BBIP1, BBS10, BCL2, BECN1, BICC1, BID, BMP7, BRAF, BRCA1, BRCA2, BRIP1, BRS3, BSCL2, BSND, BTBD8, BTG3, BTNL2, C1QA, C1QL1, C1R,
C3, C4A, C5AR2, CABIN1, CALB2, CASP10, CASP3, CASR, CAT, CAV1, CAVIN1, CBS, CC2D2A, CCL2, CCN2, CCNQ, CCR1, CCR5, CCR6, CD2AP, CD34, CD40, CD59, CD5L, CDC73,
CDH4, CDK15, CDK16, CDKN2A, CEP120, CEP290, CFH, CFI, CHAMP1, CHD4, CHGA, CHGB, CHRM3, CILK1, CLCN5, CLCNKA, CLCNKB, CLDN10, CLDN16, CLDN19, CLIC5, CLIP2, CLPB, CLU, CMKLR1,
CNDP1, CNR1, COG1, COL4A1, COL4A3, COL4A4, COL4A5, COL7A1, COMMD5, COPA, CPM, CPOX, CPT2, CRB2, CRH, CRMP1, CRP, CSF2RA, CSPP1, CST3, CTLA4, CTNS, CTSG, CXCL13, CXCL16,
CXCR6, CYBA, CYP11B2, CYP1A2, CYP24A1, CYP2C19, CYP2C9, CYP2D6, CYP3A4, CYP3A5, CYP4F22, CYP4F3, DACT1, DAPK2, DECR1, DEGS1, DENR, DHDDS, DHX40, DKK3, DNASE1L3, DNM1L, DNTT, DPP4, DYNC2H1,
DYNC2I1, DYNC2I2, DYNC2LI1, DZIP1L, EBP, EDN1, EDNRA, EGF, EHMT1, EIF2AK3, ELN, ELP1, EMP1, ENPEP, EPAS1, EPHB2, EPO, EPX, ERAP1, ERCC4, ERCC6, ERCC8, ESR1, ESRRA, EYA1,
F2, F3, FABP1, FABP4, FAH, FAM20A, FANCA, FANCB, FANCC, FANCD2, FANCE, FANCF, FANCG, FANCI, FANCL, FANCM, FAS, FASLG, FECH, FGF23, FLNB, FN1, FOS, FSTL3, FUZ,
G6PC1, GABPA, GATA3, GCG, GCKR, GCM2, GCNT2, GDF15, GHRL, GHSR, GIP, GLA, GOT1, GPR35, GPR42, GPT, GRHPR, GRN, GSN, GSTP1, GTF2I, GTF2IRD1, GUCA2A, HAGH, HAMP,
HARS1, HAVCR1, HBB, HDAC8, HGF, HGS, HIF1A, HIPK2, HLA-B, HLA-DPA1, HLA-DPB1, HLA-DRB1, HLF, HMBS, HMGA2, HMOX1, HNF1B, HOXA13, HP, HPRT1, HPS1, HPSE, HPSE2, HSD11B2, HSPG2,
ICAM1, IDH2, IFNA1, IFNA13, IFNA2, IFNG, IFT140, IFT172, IFT27, IFT80, IGF1, IGF2, IGFBP1, IKZF1, IL10, IL12A, IL17A, IL17RA, IL18, IL1A, IL1B, IL2, IL22, IL23R, IL2RA,
IL34, IL6, INF2, INPP5E, INS, IRAK1, IRF5, ISG20, ITGA3, KCNE5, KCNIP1, KCNQ1, KEAP1, KIAA0586, KL, KLK1, KLRC4, KMT2A, KRAS, LAMB2, LAMC1, LCAT, LCN2, LDHA, LDLR,
LEMD3, LEP, LEPR, LGALS3, LGALS3BP, LHX1, LIMK1, LIPN, LMX1B, LOC102724560, LPA, LPAR2, LRIG2, LRSAM1, MAD2L2, MAFB, MAP3K14, MAPK1, MAPK3, MASP1, MB, MDM2, ME1, MEFV, MEN1,
MKS1, MLXIPL, MMACHC, MME, MMP2, MMP3, MMP9, MMUT, MOK, MOV10L1, MPO, MSH2, MSLN, MST1, MSTN, MT-CO1, MT-CO2, MT-CO3, MT-ND1, MT-ND4, MT-ND5, MT-ND6, MTHFR, MTNR1A, MTOR,
MTX1, MUC16, MYD88, MYDGF, MYH9, NAGLU, NAT2, NBAS, NCAN, NEDD4L, NFE2L2, NFKB1, NFKBIA, NFKBIZ, NIPAL4, NIPBL, NLRP3, NLRX1, NOS3, NOTCH2, NOX4, NOX5, NPHP1, NPHP3, NPHS1,
NPHS2, NPPB, NPR1, NR3C2, NRK, NT5C1A, NXF1, OCLN, OCRL, OFD1, OGA, OLR1, P2RY12, PADI4, PAEP, PALB2, PARP1, PAX2, PBK, PBX1, PCSK9, PEA15, PECAM1, PENK, PEX7,
PGAM2, PGAM5, PGK1, PHYH, PI3, PIK3C3, PKD1, PKHD1, PLAT, PLEKHO1, PML, PNPLA3, PNPLA6, PODXL, PON2, PPARA, PPARG, PPIG, PRDX1, PREP, PRKAA1, PRKAA2, PRKAB1, PRKACG, PRKCB,
PRKCD, PRPS1, PRTN3, PTGS2, PTH, PTHLH, PTPN22, PYGM, RAD21, RAD51, RAD51C, RAPGEF5, RARRES2, RASAL1, RASGRP1, RASSF1, RBP4, REN, RENBP, RETN, RFC2, RFWD3, RIPK1, RMND1, RPGRIP1L,
SALL1, SARS1, SARS2, SCARB2, SCN7A, SCNN1A, SCNN1B, SCNN1G, SCT, SDC1, SDC2, SDCCAG8, SDR9C7, SEC14L2, SELE, SELP, SEMA3A, SERPINA5, SERPINE1, SERPINF1, SESN2, SETD5, SGK1, SHPK, SHROOM3,
SIX1, SIX5, SLC12A3, SLC17A5, SLC22A12, SLC22A8, SLC2A1, SLC2A2, SLC2A6, SLC2A9, SLC30A9, SLC34A1, SLC37A4, SLC3A1, SLC5A1, SLC5A2, SLC7A9, SLCO1B1, SLX4, SMARCAL1, SMC1A, SMC3, SMUG1, SNRK, SPINK1,
SPP1, SRSF5, SRY, SSTR4, STAT3, STAT4, STS, STX2, SULT2B1, TBC1D9, TBL2, TBX22, TCF4, TGFB1, TGFB3, TGFBR2, TGM1, THBD, TIMP1, TLK1, TLR4, TMEM138, TMEM216, TMEM231, TMEM237,
TMEM260, TMEM67, TNF, TNFRSF11B, TNFRSF13B, TNNI3, TP53, TRPC3, TRPV4, TSC1, TSC2, TTC21B, TTR, UBAC2, UBE2T, UFL1, UGT2B17, UMOD, USO1, UTRN, UTS2, VANGL1, VCAN, VDAC1, VDR,
VEGFA, VKORC1, VPS51, VWF, WDR19, WDR35, WDR73, WT1, XRCC2, XYLT1, XYLT2, ZNF423, ZNF592
